Organism: Mus musculus
Source: Enrichr library MGI Mammalian Phenotype Level 4 2024
Set type: genes associated with a phenotype
Resource: http://www.informatics.jax.org/

Genes (12):
- Arid1b (AT-rich interaction domain 1B)
- Avp (arginine vasopressin)
- C1qtnf9 (C1q and tumor necrosis factor related protein 9)
- Chd7 (chromodomain helicase DNA binding protein 7)
- Fbxl3 (F-box and leucine-rich repeat protein 3)
- Gpr61 (G protein-coupled receptor 61)
- Lepr (leptin receptor)
- Otp (orthopedia homeobox)
- Prokr2 (prokineticin receptor 2)
- Pyy (peptide YY)
- Ucp2 (uncoupling protein 2 (mitochondrial, proton carrier))
- Wdr11 (WD repeat domain 11)

Gene set: Abnormal Hypothalamus Physiology MP:0005645
